Asbestos, Serpentine
Homo sapiens, Harmonizome dataset CTD Gene-Chemical Interactions

Link: http://ctdbase.org/detail.go?type=chem&acc=D017632
Set type: chemical
Association: gene-chemical associations by manual literature curation
Measurement: association by literature curation

Genes (41):
- ATF6 (activating transcription factor 6)
- CCL2 (C-C motif chemokine ligand 2)
- CCL3 (C-C motif chemokine ligand 3)
- CCL4 (C-C motif chemokine ligand 4)
- CCL5 (C-C motif chemokine ligand 5)
- CD59 (CD59 molecule (CD59 blood group))
- CLCA1 (chloride channel accessory 1)
- CSF2 (colony stimulating factor 2)
- CSF3 (colony stimulating factor 3)
- CTSK (cathepsin K)
- CXCL1 (C-X-C motif chemokine ligand 1)
- EGFR (epidermal growth factor receptor)
- F3 (coagulation factor III, tissue factor)
- FN1 (fibronectin 1)
- G6PD (glucose-6-phosphate dehydrogenase)
- H6PD (hexose-6-phosphate dehydrogenase/glucose 1-dehydrogenase)
- HRAS (HRas proto-oncogene, GTPase)
- HSPA5 (heat shock protein family A (Hsp70) member 5)
- IL10 (interleukin 10)
- IL12B (interleukin 12B)
- IL13 (interleukin 13)
- IL1A (interleukin 1 alpha)
- IL1B (interleukin 1 beta)
- IL4 (interleukin 4)
- IL5 (interleukin 5)
- IL6 (interleukin 6)
- MAPK1 (mitogen-activated protein kinase 1)
- MAPK14 (mitogen-activated protein kinase 14)
- MAPK3 (mitogen-activated protein kinase 3)
- MAPK8 (mitogen-activated protein kinase 8)
- MKI67 (marker of proliferation Ki-67)
- MMP12 (matrix metallopeptidase 12)
- MMP2 (matrix metallopeptidase 2)
- MMP9 (matrix metallopeptidase 9)
- MSLN (mesothelin)
- PDGFB (platelet derived growth factor subunit B)
- PRKDC (protein kinase, DNA-activated, catalytic subunit)
- TERT (telomerase reverse transcriptase)
- TGFB1 (transforming growth factor beta 1)
- TNF (tumor necrosis factor)
- TP53 (tumor protein p53)
